# HYDROPS, LACTIC ACIDOSIS, AND SIDEROBLASTIC ANEMIA

Organism: Rattus norvegicus
Source: Rat Genome Database disease ontology annotations
Evidence codes: ISO sequence orthology

Genes annotated directly (1):
- Lars2 (leucyl-tRNA synthetase 2, mitochondrial): ISO from OMIM; ISO from ClinVar PMID:24033266

Identifier: DOID:9002027
Synonyms: HLASA; HYDROPS-LACTIC ACIDOSIS-SIDEROBLASTIC ANEMIA-MULTISYSTEMIC FAILURE SYNDROME
Parent terms: is a sideroblastic anemia; is a Congenital Infantile Lactic Acidosis; is a Hydrops Fetalis
